# GALNT6

Organism: Homo sapiens
Source: Enrichr library BioPlex 2017
Set type: proteins that physically interact with the named protein or belong to its complex
Resource: http://bioplex.hms.harvard.edu/

Genes (19):
- GAS6 (growth arrest specific 6)
- SLC30A1 (solute carrier family 30 member 1)
- RMND1 (required for meiotic nuclear division 1 homolog)
- SLC9A1 (solute carrier family 9 member A1)
- NDUFAF6 (NADH:ubiquinone oxidoreductase complex assembly factor 6)
- ASPHD2 (aspartate beta-hydroxylase domain containing 2)
- SLC39A10 (solute carrier family 39 member 10)
- NDUFB8 (NADH:ubiquinone oxidoreductase subunit B8)
- ATP2B2 (ATPase plasma membrane Ca2+ transporting 2)
- NDUFA12 (NADH:ubiquinone oxidoreductase subunit A12)
- NDUFS4 (NADH:ubiquinone oxidoreductase subunit S4)
- EDEM1 (ER degradation enhancing alpha-mannosidase like protein 1)
- PLXNA2 (plexin A2)
- NDUFB5 (NADH:ubiquinone oxidoreductase subunit B5)
- NDUFS6 (NADH:ubiquinone oxidoreductase subunit S6)
- FAM20B (FAM20B glycosaminoglycan xylosylkinase)
- ATP2B3 (ATPase plasma membrane Ca2+ transporting 3)
- B4GALT3 (beta-1,4-galactosyltransferase 3)
- NDUFB6 (NADH:ubiquinone oxidoreductase subunit B6)
